Organism: Rattus norvegicus
Source: miEAA, miRBase Seed family mature

microRNAs (1):
rno-miR-298-5p

microRNA set: GCAGAGG
